RORB (RAR related orphan receptor B)
Homo sapiens, ChEA3 tissue library, osteoblast

Content: genes co-expressed with the factor in samples of this tissue

Co-expressed genes (300):
RP11-166N6.1, MTND3P16, AC004074.4, EIF4A1P3, RP11-96C23.12, RP11-435O11.5, RPS27P27, PRLH, GOT2P1, TRBV5-4, CARS1P2, TUBB1P1, RP11-131M6.3, KRT18P49, DNM1P24, OR51I1, RP11-217F16.1, RPS3AP30, AC105402.2, RPL22P18, AC005102.1, FAAH, RPS27P22, RPL23AP91, RPS3AP23,
AC020550.7, SETD6P1, CTD-2562G15.2, RPS15AP27, RP1-15D7.1, CAPNS1P1, NXT1P1, WFDC10A, RP5-1052M9.1, OR7E155P, RP4-725K1.1, SSX4, SSX4B, IFNA11P, RP3-388M5.8, SPX, UGT1A4, DHX9P1, UBE2CP4, GPR119, AC004911.2, RPS4XP19, NR4A2, FCGR1CP, RSL24D1P2,
NDFIP1P1, RP11-655M14.14, CICP23, CH17-78J1.1, CTD-3131K8.1, CTBP2P5, FCN2, MUPP, DUXAP4, RP3-347M6.2, OR5B1P, RP11-65B7.2, XCL1, ICE2P1, GS1-531I17.2, RP11-1042B17.4, KRTAP3-1, RP1-261G23.4, GABRB2, RP11-19P22.10, RP4-612C19.1, LDHAL6FP, CTSLP4, KCTD12, PPP1R2P10,
MTCO3P2, RPSAP2, HMGB2P1, RP11-781E19.1, NR4A3, ADAM3B, RP11-12D5.5, LINC03041, PPIAP25, BMS1P19, TPT1P6, PDE7B, RP11-69L16.6, ST13P12, GLULP5, ACTN3, DAP3P1, RP11-159H20.3, NUTF2P6, MTAPP2, RP5-1118D24.2, RP11-140C5.3, HYAL1, RP11-296P7.4, CDK14,
RP11-289I10.2, RP11-476B13.2, PTCHD3P3, CTD-2518G19.1, CSGALNACT1, RP11-551G24.2, BNIP3P24, AC092610.12, PABPC1P9, TXNP4, RP3-455J7.3, RP5-1073F15.1, RP11-136G2.1, SH3D19, STEAP4, PLSCR4, RPSAP66, CACNA2D3, FKBP4P1, RLIMP2, CYCSP4, MS4A5, HMGB3P7, MTND4P15, KLRF1,
AGBL3, NENFP1, SNRPFP4, STON1, RPL35AP19, ATP5PBP2, KLF9, KLHL13, RP11-180P8.5, C20orf141, PPBPP2, RHBDF1P1, CTD-2012J19.1, TRABD2B, OR7M1P, NME8, HIF1AP1, CD302, PLPP3, RP11-545M17.2, MYLIP, RP1-206D15.5, AC068724.1, BCL3, SYT1,
MDFIC, ITGB7, RP11-382B18.3, RP5-867C24.1, CXCL16, SKOR1, SAP30L, RP11-347H15.5, EIF3KP1, RP11-589M4.2, INSRR, P2RY8, SAV1, GGTLC4P, SORCS2, ANGPTL2, FOXD4L6, RP5-966M1.5, RHOXF1P1, NR4A1, TRBVB, CSTP1, ADD3, AC140725.7, KRT18P23,
RP3-341D10.1, TRGV1, RP11-466F5.3, RP11-799D4.1, TSPAN11, RANBP9, RNF130, FUT2BP, TMEM243, GLI3, CTXN2, RPL9P2, RP11-156F23.2, RP11-177A2.5, MTCO1P3, MFF, ADAMTSL2, RP11-318C24.1, CATSPER3, RPL5P20, RP11-434C1.5, RP11-357G3.1, C11orf86, OR1L8, ZNF331,
KRTAP3-2, KRT8P25, RBMS1, GPR158, TSPAN8, RP11-223J6.1, TAFA4, RBP4, RPS2P39, ANGPTL5, CA4, CTD-3018O17.6, CMKLR1, EGFR, RP11-809N8.6, SLC25A6P3, PBX1, RP11-548N1.1, DTWD1, SNED1, KRT14, FBXO36P1, CTB-16J4.1, RP11-130L8.3, S100P,
HSPA8P15, CENPCP1, LIPC, TRGV6, SLC12A1, SIX6, RP11-244E17.1, EFHB, MLLT10P1, IFT57, CYP4F62P, RPL29P3, RP13-210D15.4, SLC44A1, SNRPGP4, BOD1L2, RP11-476I15.5, RP11-25P11.2, CCL13, RPS24P7, CTC-458A3.1, ZCCHC24, MTND5P16, SETBP1, ZNRF2P2,
KRT18P18, SLC25A43, PRSS48, MPPE1, ABCA8, RP3-461F17.1, CIMIP2A, EPHX1, MRO, NTRK1, OMD, RP11-118F2.2, BIVM, CCDC180, FLG2, AC019206.1, CCL25, ENDOV, TRMT10B, RP4-612C19.2, RP11-1042B17.2, RP3-522P13.2, FOXO1, CHMP1B, NUB1,
RP13-766D20.1, GAS1, UBE2D1, UGT1A6, MKRN6P, ENPP7P6, PLCL2, WASF3, SLC5A9, AL365181.1, IMPA2, ABCG8, TNFRSF4, ACE, NHS, CCR7, RYBP, MNT, C5, RP11-613F22.6, PNRC1, RP4-756H11.4, RP5-882O7.1, RP11-586E1.1, SCARA5
